Barrett's adenocarcinoma
Mus musculus, Alliance of Genome Resources disease annotations

Identifier: DOID:7941
Synonyms: adenocarcinoma arising in Barrett's mucosa; Barrett adenocarcinoma
Parent terms: is a esophagus adenocarcinoma
Evidence codes: IEA electronic annotation

Associated genes (3):
- Gpx3 (glutathione peroxidase 3): implicated via orthology, IEA based on GPX3 (Hsa)
- Gpx7 (glutathione peroxidase 7): implicated via orthology, IEA based on GPX7 (Hsa)
- Cyp26a1 (cytochrome P450, family 26, subfamily a, polypeptide 1): marker via orthology, IEA based on CYP26A1 (Hsa)
